Gene set: PMC10139981-mmc5.xlsx-KEGG BRD8 down-Table S4 KEGG Pathways Associated With Down-Regulated Genes By BRD8 siRNAs Related To Figure 3D
Species: Homo sapiens
Database: Enrichr library Rummagene signatures
Study: PMC10139981
Set type: gene sets mined from supplementary tables of open-access papers
Resource: https://rummagene.com/

Labelled down (565):
ABHD12 ABI2 ACAT2 ACBD7 AIG1 AK3 AK6 AKNA ALG5 ANP32B AP1S2 AREG ARG2 ARL6IP6 ARMC1 ARPC5L ASB1 ASNS ASPH ASS1 ATAD5 ATF1 ATF4 ATF5 ATF6
ATP1B3 ATP6V0A2 AUNIP AURKB AZIN1 B3GNT5 B4GALT6 BBIP1 BCL10 BEX1 BEX2 BEX3 BRCA1 BRD8 BTF3L4 BUB3 BUD13 CAPRIN2 CAPZA2 CASP3 CBFB CCDC14 CCNA2 CCNB2 CCND1
CCPG1 CCSAP CD63 CDC20 CDC25C CDC45 CDC6 CDCA3 CDCA7 CDCP1 CDK1 CDKN3 CEBPG CENPA CENPE CENPH CENPI CENPK CENPM CENPN CENPQ CENPU CENPV CENPW CEP20
CFAP20 CGGBP1 CHEK1 CHEK2 CHST1 CHTF18 CHTOP CISD2 CKAP2L CKS1B CLDND1 CLGN CLIC4 CNIH1 CNIH4 COQ2 COX8A CPAP CPNE3 CRABP2 CSGALNACT2 CSNK1G3 CWF19L1 CYB5R4 DCK
DCTN4 DCUN1D1 DDIAS DDIT3 DDIT4 DDX17 DDX39A DEGS1 DEK DEPDC1 DEPDC1B DERA DHFR DHFR2 DHRS7B DMTF1 DNAJC9 DR1 DSCC1 DSN1 DTYMK DUT DYNLT3 ECT2 EDEM3
EEF1B2 EHBP1 EIF1 EIF2S2 EIF2S3 EIF2S3B EMC9 EME1 ENO2 ERGIC2 ERRFI1 ESPL1 ESRP1 ESYT1 EXO1 EXOSC8 EXOSC9 FAABTP FAM168B FANCA FANCD2 FANCG FANCI FBXO5 FCF1
FCHO2 FHL1 FIGNL1 FKBP14 FKBP5 FOXN2 FTH1 G2E3 GARS1 GAS2L3 GDF15 GEM GEN1 GFPT1 GGH GINS1 GINS2 GINS4 GLRX2 GNG10 GOLT1B GOT1 GPALPP1 GPAT3 GSTO1
GTF2A1 GTF2A2 GTPBP2 H1-0 H1-10 H2AZ1 H2AZ2 HADH HAT1 HAUS6 HAX1 HEXB HIGD1A HIRIP3 HJURP HMBS HMGB1 HMGB2 HMMR HNRNPDL HPCAL4 HSD17B11 HSPA13 HSPA9 IER3
IFRD1 IFT80 IKBIP IL20RB INHBE INTS7 IPMK IPO5 ITPRIP ITPRIPL1 JAZF1 JOSD1 JTB KBTBD2 KDELR2 KDSR KIF11 KIF22 KIF2C KLHDC7B KLHL23 KNSTRN KNTC1 KPNA2 LAMP2
LAMP3 LARP6 LAT2 LCLAT1 LEPROTL1 LIN9 LMO4 LONP1 LRPPRC LRRC42 LSM8 LURAP1L LYPLAL1 LYRM2 LYSET LYSMD2 MAD2L1 MAL2 MAP3K20 MAPK8 MAPK9 MARS1 MASTL MCM3 MCM4
MCM5 MCM6 MCM7 MCMBP MCUB MDM4 MEA1 MED14 MED30 MEF2A MELK MEST METTL6 MICAL2 MIS12 MIS18BP1 MKX MOB1A MOB4 MOCOS MRE11 MT1X MT2A MTFP1 MTHFD1L
MTHFD2 MTO1 MYBL2 MYO19 MZT1 MZT2A MZT2B N4BP2L2 NAE1 NAMPT NAP1L1 NARS1 NCAPD3 NCAPH NCAPH2 NCKAP1 NCOA7 NDC1 NDC80 NDE1 NEDD1 NEDD4 NEIL3 NEK2 NELFE
NEMP1 NENF NIBAN1 NPC2 NQO1 NQO2 NRAS NT5E NTAQ1 NUCB2 NUDT15 NUDT21 NUF2 NUP35 NUP54 NUP62CL NUPR1 NUS1 OGT ORC2 ORC6 ORMDL1 OSBPL6 OSGIN2 OSTM1
OTUD6B PABIR1 PABPC1L PBK PCLAF PCNP PDE8A PDLIM3 PFN2 PGM3 PHF5A PHTF2 PIGA PIGC PIMREG PKMYT1 PLA2G12A PLAU PLAUR PLK1 PLK4 PLP2 PLSCR1 POC1A POC1B
POLA2 POLR1D POLR3K PPM1A PPP1R35 PPP2R5C PPP3R1 PRC1 PREPL PRIM1 PRIMPOL PRKAA1 PRKAB1 PRNP PRPF3 PRPH PSIP1 PSMC3IP PSME1 PSME2 PSMG2 PSRC1 PTEN PTPDC1 PTPRH
PTTG1 PTTG2 PTTG3P RAB6A RAB6C RAB6D RAB8B RAD1 RAD18 RAD51 RANBP1 RBBP4 RBBP7 RBM3 RBX1 RCBTB1 RFC2 RFC3 RFC4 RHEBL1 RHNO1 RICTOR RMI1 RNASEH2A RNASEH2B
RNASEH2C RNF5 RNF6 RPA3 RPL15 RPS16 RRN3 RRN3P2 RSL24D1 RYK SAR1B SARS1 SCYL2 SEC11A SEL1L SEPHS2 SERPINB8 SGMS1 SGO1 SGO2 SGTB SHLD2 SIAH1 SIVA1 SLBP
SLC16A6 SLC19A2 SLC20A1 SLC25A32 SLC25A5 SLC26A4 SLC31A1 SLC35G2 SLC36A4 SLC38A1 SLC3A2 SLC71A2 SLC9D1 SMAD5 SMAGP SMARCE1 SMC1A SMC3 SMC4 SMC5 SNRPB SNX10 SPAG5 SPC24 SPC25
SPCS2 SPCS3 SPOPL SPRED1 SPRR2A SPRR2B SPRR2D SPRR2E SPRR2F SPRR2G SPTLC1 SPX SREK1IP1 SRP72 SRSF3 SRSF6 SSR1 SSR2 SSR3 STC2 STEAP1 STEAP1B STEAP2 STK24 SUMO2
TAF1B TAP2 TBC1D15 TCEA1 TEX10 TEX30 TFAM TIFA TIMM10 TIMM23 TIMM23B TIMM9 TIPIN TK1 TLCD5 TLK1 TMBIM6 TMED5 TMED7 TMED7-TICAM2 TMEM106C TMEM14A TMEM165 TMEM167B TMEM18
TMEM237 TMEM267 TMEM38B TMEM41B TMEM65 TMPO TOM1L1 TOP2A TOX2 TPD52L2 TPT1 TPT1P8 TRAIP TRAM1 TRIB3 TRIP13 TROAP TRPC1 TSEN15 TSN TTK TXNDC12 TYMS UBA2 UBALD2
UBE2C UBE2S UBE2T UQCC2 USE1 USP1 USP3 USP33 USP37 VEGFA VEGFB WAC WARS1 WDR62 XBP1 XPOT XRCC2 XRCC3 XTBD1 YBX2 YEATS4 YIPF4 ZDHHC13 ZDHHC6 ZFAND1
ZFP1 ZMPSTE24 ZNF107 ZNF148 ZNF208 ZNF22 ZNF322 ZNF367 ZNF473 ZNF639 ZNF729 ZNF91 ZNF99 ZNHIT3 ZWILCH
